Organism: Caenorhabditis elegans
Source: WormEnrichr library Coexpression Predicted GO Biological Process 2018
Set type: genes predicted for the term from their co-expression with genes already linked to it

Genes (200):
aat-5, abts-3, acr-12, acr-2, acy-1, acy-2, aex-3, aex-6, amt-3, avr-14, bug-1, cab-1, cal-4, camt-1, cat-1, ccb-1, cdka-1, cdkl-1, ceh-24, cha-1, che-12, cho-1, cka-2, ckr-2, clip-1,
cmk-1, cpna-4, cpna-5, cwp-5, daf-37, daf-5, daf-7, deg-3, dgk-1, dop-1, dop-2, dop-3, dop-5, dyc-1, dyn-1, eat-4, egl-19, egl-2, egl-21, egl-3, egl-36, egl-47, egl-8, F10E7.9, F21D12.3,
F43C9.2, F54C9.7, feh-1, flp-1, flp-12, flp-18, flp-9, frm-3, gar-1, gar-2, gar-3, gbb-1, gbb-2, gcy-18, gcy-32, gcy-8, glc-3, glr-1, glr-3, glr-5, gnrr-4, gpa-3, gpa-7, gpcp-1, hif-1,
ida-1, irk-1, jnk-1, jph-1, kcc-2, kcnl-2, kin-1, kin-2, kin-29, klu-1, kvs-1, lad-2, lgc-38, lgc-39, lgc-4, lgc-41, lgc-46, lgc-56, lgc-57, lgc-58, lim-4, lite-1, lron-14, M03C11.1, madd-4,
marc-5, mec-1, mec-17, mec-18, mec-2, mec-4, mec-7, mec-9, mgl-2, mgl-3, mod-1, nca-2, ncx-4, nlp-14, nmr-1, npr-16, npr-18, npr-27, npr-28, npr-3, olrn-1, pde-1, pde-3, pde-4, pdfr-1,
plc-1, ptl-1, ptp-3, qui-1, rab-3, rab-37, rbf-1, rga-6, rgs-3, rimb-1, sad-1, saeg-1, sbt-1, scd-2, sem-4, ser-2, ser-7, slo-1, slo-2, snet-1, sng-1, snn-1, snt-1, snt-3, snt-4,
snt-7, sol-1, sta-1, sulp-1, syd-1, tag-180, tax-6, tbc-16, tbc-18, tbc-8, tig-2, tmc-1, tom-1, tpa-1, trk-1, trp-1, trp-2, twk-17, twk-29, twk-39, twk-43, twnk-1, tyra-2, tyra-3, ubc-17,
ubc-21, unc-10, unc-103, unc-104, unc-13, unc-14, unc-17, unc-18, unc-2, unc-25, unc-31, unc-36, unc-41, unc-43, unc-47, unc-58, unc-64, unc-7, unc-73, unc-77, unc-79, unc-8, unc-80, unc-86, unc-9

Gene set: negative regulation of synaptic transmission, cholinergic (GO:0032223)
